# regulation of vasoconstriction

Organism: Sus scrofa
Source: Gene Ontology annotations
Aspect: biological process
Evidence codes: IEA electronic annotation

Any process that modulates the frequency, rate or extent of reductions in the diameter of blood vessels.

Genes annotated directly: involved in, IEA (10):
- EDN1 (endothelin 1)
- EDN3 (endothelin 3)
- EDN2 (endothelin 2)
- AGTR1 (angiotensin II receptor type 1)
- ADRA1A (adrenoceptor alpha 1A)
- ADRA2C (adrenoceptor alpha 2C)
- ADRA1B (adrenoceptor alpha 1B)
- ADRA2B (adrenoceptor alpha 2B)
- HTR1A (5-hydroxytryptamine receptor 1A)
- ADRA2A (adrenoceptor alpha 2A)

Further genes annotated to more specific terms (20):
ADM, ADRA1D, ATP2B1, AVP, AVPR1A, AVPR1B, AVPR2, CALHM5, DOCK5, F2R, F2RL1, FGG, HRH1, HRH2, ITGB1, MYLK, OXTR, SVEP1, TBXA2R, ZDHHC21

Identifier: GO:0019229
Parent terms: is a blood vessel diameter maintenance; is a regulation of blood circulation
Regulates: regulates vasoconstriction
Child terms with annotated genes: regulation of vascular associated smooth muscle contraction (5); negative regulation of vasoconstriction (4); positive regulation of vasoconstriction (13)
